microRNA set: GGUAGAC
Species: Homo sapiens
Database: miEAA, miRBase Seed family mature

microRNAs (2):
hsa-miR-3529-5p, hsa-miR-379-5p
